Organism: Homo sapiens
Source: Gene Ontology annotations
Aspect: biological process
Evidence codes: IBA biological aspect of ancestor; IDA direct assay; IMP mutant phenotype

Genes annotated directly (3):
- AGXT (alanine--glyoxylate aminotransferase): involved in, IDA PMID:22198249; IBA
- AGXT2 (alanine--glyoxylate aminotransferase 2): involved in, IDA PMID:20018850; IBA
- HOGA1 (4-hydroxy-2-oxoglutarate aldolase 1): involved in, IMP PMID:20797690; IBA

GO term: glyoxylate catabolic process
The chemical reactions and pathways resulting in the breakdown of glyoxylate, the anion of glyoxylic acid, HOC-COOH.
Identifier: GO:0009436
Synonyms: glyoxylate breakdown; glyoxylate catabolism; glyoxylate degradation
Parent terms: is a aldehyde catabolic process; is a glyoxylate metabolic process; is a monocarboxylic acid catabolic process
